Set: EZH2 fibroblast of lung hg19
Species: Homo sapiens
Database: Enrichr library ENCODE TF ChIP-seq 2015
Set type: target genes near binding peaks of a transcription factor in ChIP experiments
Resource: http://genome.ucsc.edu/ENCODE/downloads.html

Genes (1998):
AADACL4, AAGAB, AAR2, ABCA17P, ABCB4, ABCB6, ABCB7, ABCC5, ABCG2, ABCG5, ABCG8, ABLIM1, ACAD10, ACADL, ACADSB, ACCSL, ACOX3, ACP7, ACSS3, ACTBL2, ACTN2, ACVR1C, ADAM11, ADAM30, ADAM33,
ADAM5, ADAMTS16, ADAMTS17, ADAMTS18, ADAMTS3, ADAMTS5, ADAMTS7, ADCY2, ADCY3, ADCYAP1R1, ADGRD1, ADGRG2, ADIG, ADRA1A, ADRB2, ADSL, AFAP1, AFAP1L1, AFG1L, AGAP1, AGBL4, AGMAT, AGPAT1, AGR2, AHCY,
AIFM3, AJAP1, AK4, AKAIN1, AKAP14, AKR1E2, AKR7A2, ALDH6A1, ALG1L2, ALG2, ALKAL2, ALKBH1, ALKBH2, ALKBH3, ALMS1P1, ALOX5, AMDHD1, AMIGO3, AMMECR1, AMZ1, ANAPC4, ANGPT2, ANK2, ANKRD18DP, ANKRD19P,
ANKRD34C, ANKRD42, ANKRD45, ANKS1B, ANO2, ANO3, ANO5, ANO9, ANXA3, AOC3, AOX1, AP1M2, AP1S1, AP3M2, AP3S1, AP3S2, APBB2, APC, APCDD1, APLN, APOA4, APOL4, APTX, AQP10, AQP7,
AQP8, ARAP2, ARB2BP, ARC, ARFGEF2, ARHGAP18, ARHGAP24, ARHGAP5-AS1, ARHGDIG, ARHGEF3, ARHGEF4, ARHGEF6, ARID4A, ARIH1, ARL5C, ARMC3, ARMCX3, ARTN, ASAH1, ASB13, ASF1B, ASMT, ASPNAT, ASXL3, ATG12,
ATG7, ATOH7, ATP13A4, ATP5MC2, ATP5PB, ATRNL1, AVPR1B, AXL, AZGP1, AZGP1P1, B3GALNT1, B3GNT6, B4GALNT2, B4GALNT3, BABAM1, BANF1, BCAM, BCAS1, BCL2, BCL6B, BCO2, BCRP2, BDNF-AS, BEND4, BICDL3P,
BIN2, BIRC3, BLOC1S2, BLOC1S6, BMAL1, BMP8A, BMP8B, BMS1, BNC1, BRAP, BRD4, BRINP1, BTBD8, BTG3, C10orf88, C12orf42, C14orf132, C14orf39, C15orf61, C16orf82, C17orf107, C17orf75, C19orf38, C19orf48P, C1QL1,
C1QL3, C1QTNF12, C1QTNF6, C1RL-AS1, C22orf23, C2CD4B, C2CD4C, C2orf69, C3orf70, C5AR1, C5orf52, C6orf62, C8orf48, CA13, CA8, CAB39L, CACHD1, CACNA1B, CACNA2D2, CACNA2D3, CACNB4, CADM3, CADPS2, CALB1, CALHM5,
CALHM6, CALML3, CAMK2B, CAMKMT, CAMTA1, CAND2, CAP1, CAPS2, CAPSL, CARD10, CARTPT, CASKIN1, CBY3, CC2D2B, CCAR2, CCDC142, CCDC163, CCDC169, CCDC169-SOHLH2, CCDC170, CCDC178, CCDC180, CCDC181, CCDC186, CCDC28B,
CCDC39, CCDC68, CCDC78, CCDC93, CCK, CCL19, CCL24, CCL28, CCNA1, CCNDBP1, CCNJ, CCNP, CCSER1, CCT6B, CD160, CD177, CD276, CD2AP, CD320, CD4, CD44, CD55, CD74, CD79A, CDC25C,
CDC27, CDC50A, CDC50B, CDCA7, CDH6, CDKL2, CDKL3, CEACAM5, CEBPE, CEBPG, CENPP, CENPU, CEP44, CEP95, CER1, CES1, CES1P1, CES3, CETN3, CFAP210, CFAP298, CFAP58, CFAP68, CFAP74, CFD,
CGB7, CHCHD5, CHD1L, CHEK2P2, CHGB, CHM, CHMP1B, CHMP3, CHMP4A, CHN2, CHORDC1, CHRNA7, CHRNB4, CHRNE, CHST13, CHST5, CHST6, CHST8, CHSY3, CIAO2A, CIB3, CIBAR1P2, CIDEA, CILK1, CIMAP3,
CKAP2, CKB, CLDN1, CLDN11, CLDN19, CLDN25, CLDN3, CLEC1A, CLGN, CLPSL2, CLRN1, CLRN1-AS1, CLRN2, CLTB, CLTCL1, CLVS2, CLXN, CMKLR2, CMPK1, CMPK2, CMTM2, CMTM3, CMTM4, CMTM8, CMYA5,
CNBD2, CNMD, CNOT1, CNPY1, CNPY3, CNTLN, COA1, COL23A1, COL24A1, COL25A1, COL4A5, COL4A6, COL5A1, COMMD5, COMMD6, COPG1, COPS4, COPS5, COQ10A, CORIN, COX16, COX18, COX6C, CPAMD8, CPE,
CPLX3, CPN1, CPT2, CPVL, CR1L, CRADD, CRBN, CREB3L3, CROCC, CRX, CRYBB2P1, CRYGD, CST6, CST9, CSTF2T, CT62, CTH, CTSK, CTSV, CTTNBP2, CTXN2, CTXN3, CWF19L1, CX3CL1, CXADR,
CXCL5, CXCL8, CXorf38, CYB5D1, CYB5R4, CYGB, CYLD, CYP2U1, CYP39A1, CYP4F22, CYP7B1, CYSTM1, DACH1, DAPL1, DBNDD2, DBT, DBX1, DBX2, DCAF16, DCDC1, DCLK1, DCLRE1A, DCUN1D5, DDC, DDIT4,
DDIT4L, DDX1, DDX18, DDX19A, DECR1, DEFB124, DERL3, DES, DEUP1, DGCR5, DGKH, DGKI, DHDH, DHRS4, DHX38, DIABLO, DIAPH3, DIS3L2, DKK2, DKK4, DLC1, DLK2, DMP1, DMRTA1, DMRTA2,
DNAAF1, DNAAF3, DNAAF6, DNAH11, DNAH12, DNAJB11, DNAJB6, DNAJC24, DNAJC6, DNLZ, DNMT3A, DNTTIP2, DOCK8, DOCK8-AS1, DOCK9, DOK1, DOK5, DOK7, DPH1, DPY19L2, DPY19L2P4, DPYS, DPYSL3, DPYSL5, DRAXIN,
DRC12, DRC2, DRD1, DSC3, DSCAML1, DSP, DSTYK, DUSP11, DUSP18, DUSP19, DUSP21, DUSP8, DYDC1, DYDC2, DYNLT5, EBI3, ECRG4, EDA, EDNRA, EFCC1, EFEMP1, EFNA2, EFR3A, EID1, EID2B,
EIF1AD, EIF2S1, EIF3M, EIF4A2, ELAPOR2, ELF3, ELP2, ELP4, EMB, EMBP1, EMC3, EMC9, EME1, EMILIN3, EML6, ENG, ENO4, ENPP4, ENTPD4, EPB41L3, EPB41L4A-AS1, EPCIP, EPHA4, EPHX4, EPS8,
EPSTI1, ERAP2, ERBB2, EREG, ERICH3, ERICH5, ESD, ESRP2, ETS1, ETS2, EVI5, EXOC3L2, EXOC7, EXOSC3, F2RL1, F5, FAHD1, FAIM2, FAM107A, FAM110C, FAM120A2P, FAM124A, FAM13A, FAM153CP, FAM162B,
FAM174B, FAM201A, FAM219B, FAM221B, FAM24B, FAM24B-CUZD1, FAM81A, FAN1, FANCL, FAR1, FASTKD2, FAT4, FBLIM1, FBN2, FBXO16, FBXO2, FBXO24, FBXO27, FBXO38, FBXO39, FBXO40, FBXO41, FBXO44, FCN3, FDFT1,
FDXACB1, FER, FERD3L, FEZF2, FFAR2, FGF10, FGF20, FGF3, FGFBP3, FHL1, FHOD1, FILIP1, FITM2, FKBP7, FKTN, FLJ22184, FLJ36000, FLJ40852, FLJ43390, FLRT3, FLT3, FMNL1, FOS, FOXE3, FOXI2,
FOXJ3, FOXN4, FOXO1, FOXQ1, FPGS, FPGT, FPGT-TNNI3K, FREM3, FRG1BP, FRMD3, FRMD4B, FRMD6, FRMPD4, FRY, FSTL3, FTO, FURIN, FUT3, FXYD2, FZD1, FZD5, FZD6, FZD8, G6PC1, G6PC2,
GAB3, GABRA2, GABRB3, GABRQ, GABRR3, GAD2, GALNT17, GALNT3, GALNT8, GALNT9, GALP, GAP43, GAR1, GARIN1B, GARIN3, GATA5, GBA3, GCC2, GCLC, GDAP1L1, GDPD5, GFM1, GFM2, GFPT2, GFRA3,
GH1, GHSR, GIMAP8, GINS3, GIP, GIPC2, GIPC3, GJB3, GJB6, GJC3, GJD3, GKAP1, GLB1L2, GLIPR1L1, GLOD5, GLRA1, GLRB, GMNC, GNAL, GNG2, GOLGA8B, GOLM1, GOSR2, GOT1, GOT1L1,
GPAT3, GPC4, GPM6A, GPM6B, GPR119, GPR139, GPR143, GPR37, GPR37L1, GPR6, GPRC5C, GRB14, GREB1L, GREM1, GREM2, GREP1, GRID2, GRIK1, GRIN2A, GRIP1, GRM8, GRPEL2, GSC2, GSG1L, GSTCD,
GSTM3, GSX2, GTF2B, GTF2F2, GTPBP10, GUCY1A2, GUCY1B1, GUF1, GUSBP5, H2AC8, H2BC10, H3-3B, H3C6, H3C7, H3C8, H4C13, H4C6, HAGH, HAMP, HAP1, HAS1, HCAR1, HCG26, HCK, HCRT,
HCRTR1, HDAC1, HDDC2, HDHD2, HDHD5, HEATR5A, HECW1, HECW2, HELQ, HEPACAM, HERC6, HEY2, HFM1, HHAT, HIF3A, HINT2, HIVEP3, HK2, HLA-H, HLA-L, HMCN1, HMX3, HNMT, HNRNPA1, HNRNPA1L2,
HNRNPA1P10, HNRNPD, HNRNPUL1, HOMER1, HOMER2, HORMAD2, HPCA, HPGD, HPS5, HR, HRH2, HS3ST1, HS3ST2, HSD17B10, HSD17B11, HSD17B3, HSDL1, HSP90B1, HSPA12B, HSPA6, HSPA7, HTR1A, HTR1E, HTR5A, HTRA1,
HUNK, HVCN1, HYCC2, ICAM1, ICE1, IDH3B, IFIH1, IFNA14, IFNA8, IFNAR1, IFNAR2, IFRD1, IFT56, IFT70A, IKZF5, IL17C, IL1RAP, IL21, IL27, IL27RA, IL2RG, ILDR2, IMMP1L, INA, ING3,
INO80C, INSM1, INTS12, INTS2, INTS4P1, INTS6L, IQCH, IQGAP2, IRAK3, IRF6, ISM2, ITGA4, ITGA7, ITGA9, JAG2, JAK3, JMJD7, JMJD7-PLA2G4B, JPH1, JPH3, JPX, JUN, JUP, KATNA1, KATNAL2,
KAZN, KBTBD11, KCNA3, KCNE2, KCNF1, KCNH8, KCNIP4, KCNK1, KCNK13, KCNK6, KCNK9, KCNMB2, KCNMB4, KCNS2, KCNU1, KCNV1, KCTD19, KDF1, KDM4A, KDM5D, KDR, KHDC1, KIAA1217, KIAA1549L, KIF19,
KLB, KLC2, KLHL15, KLHL20, KLHL23, KLHL28, KLHL34, KLHL4, KLK10, KLK4, KMO, KPNB1, KRABD1, KRABD3, KREMEN2, KRT222, KRT26, KRT81, KRT86, KRTAP10-6, KRTAP6-1, KRTCAP2, KSR2, L3MBTL1, LACC1,
LAMA3, LAMB2P1, LANCL3, LAPTM4A, LAX1, LAYN, LCK, LDAF1, LDHB, LDLRAD2, LDLRAP1, LEFTY2, LEMD3, LEPR, LEPROT, LGR4, LHCGR, LHFPL7, LIAS, LIN7C, LINC00028, LINC00242, LINC00310, LINC00467, LINC01555,
LINC01558, LINC02249, LINC03042, LINGO1, LIPT1, LITAF, LMTK1, LNP1, LNPK, LNX2, LOC100128531, LOC100128811, LOC100129858, LOC100130093, LOC100130238, LOC100130386, LOC100130581, LOC100130855, LOC100131067, LOC100132781, LOC100133286, LOC100270746, LOC100271832, LOC100288974, LOC100289019,
LOC100289178, LOC100289211, LOC100289361, LOC100289656, LOC100499484, LOC100505715, LOC100505795, LOC100505876, LOC100505894, LOC100506068, LOC100506083, LOC100506305, LOC100506409, LOC100506599, LOC100506649, LOC100506804, LOC100506810, LOC100507053, LOC100507194, LOC100507246, LOC100507632, LOC113230, LOC148709, LOC153469, LOC200726,
LOC201617, LOC255130, LOC283089, LOC283332, LOC283683, LOC284440, LOC284798, LOC285540, LOC285626, LOC285692, LOC285972, LOC286135, LOC286189, LOC286238, LOC340037, LOC348761, LOC386597, LOC386758, LOC387647, LOC388948, LOC389458, LOC389493, LOC389705, LOC392232, LOC399815,
LOC400456, LOC440335, LOC643201, LOC643669, LOC643802, LOC643923, LOC645166, LOC645434, LOC646268, LOC646278, LOC646324, LOC648809, LOC653486, LOC728613, LOC728723, LOC728724, LONP2, LONRF3, LRFN5, LRIF1, LRP2, LRRC25, LRRC3B, LRRC4C, LRRCC1,
LRRIQ3, LRRN1, LSG1, LSR, LTN1, LUC7L2, LURAP1, LURAP1L, LUZP2, LYPD5, LYPD6, LYPD6B, LYVE1, MAD2L2, MANEAL, MANSC1, MAOA, MAP1B, MAP2K6, MAP3K13, MAP3K15, MAP3K21, MAP3K7CL, MAP7D2, MARCHF11,
MARK1, MARK2P9, MATK, MB, MB21D2, MBIP, MCF2L-AS1, MCF2L2, MCFD2, MCHR2, MCMDC2, MCTP1, MDGA2, MDH1, MDH1B, MDH2, MDM4, MDS2, MECOM, MED14, MEFV, MEG3, MEI1, MEIOB, MEIOC,
MELK, MEOX2, MERTK, METAP1D, METTL13, MFSD6, MGARP, MGAT4A, MGC12916, MGC2889, MGST2, MICAL1, MICAL3, MICOS10, MICOS10-NBL1, MICU2, MIGA2, MINAR1, MIPOL1, MIR105-2, MIR1179, MIR1204, MIR1247, MIR1306, MIR130A,
MIR1322, MIR154, MIR17, MIR18A, MIR1910, MIR19A, MIR203A, MIR203B, MIR204, MIR2276, MIR2682, MIR29B1, MIR3141, MIR3150A, MIR3150B, MIR3193, MIR34B, MIR34C, MIR3651, MIR3652, MIR3676, MIR3687, MIR378D2, MIR379, MIR3939,
MIR4277, MIR4279, MIR4280, MIR4420, MIR4422, MIR4449, MIR4521, MIR4634, MIR4679-1, MIR4679-2, MIR4683, MIR4687, MIR4763, MIR575, MIR596, MIR600, MIR648, MIR655, MIR661, MIRLET7B, MIS18BP1, MITD1, MIXL1, MKS1, MLANA,
MLLT10P1, MMACHC, MMADHC, MMP24, MMRN1, MNAT1, MORC2, MORC2-AS1, MPV17L, MPV17L2, MPZL3, MRGPRD, MROH6, MRPL13, MRPL27, MRPL3, MRPL30, MRPL35, MRPL36, MRPL44, MRPL47, MRPL53, MRPS18C, MRPS35, MRS2,
MSC, MSL3B, MSX2P1, MTA2, MTBP, MTERF2, MTF2, MTHFD2, MTIF3, MTMR7, MTNR1A, MTNR1B, MUC4, MUCL1, MUS81, MXD1, MXRA5, MYCNOS, MYF5, MYO5A, MYO5B, MYOCD, MZB1, N4BP2L1, NAA38,
NAALAD2, NAALADL1, NAE1, NALF1, NANP, NAXD, NAXE, NBEA, NBPF15, NCDN, NDRG4, NDUFA9, NDUFAF1, NDUFB3, NDUFB4, NDUFB5, NDUFB6, NECAP1, NECAP2, NECTIN4, NEK9, NELL1, NEUROG2, NFIB, NFU1,
NFYB, NGLY1, NHEG1, NHSL2, NIBAN1, NIF3L1, NINJ1, NIPAL4, NIPSNAP3B, NKAIN2, NKTR, NLRC3, NMBR, NME5, NME6, NMU, NOL4, NOL8, NOP10, NOP2, NOP53, NOS1, NOSIP, NOXO1, NPBWR1,
NPHS2, NPPA-AS1, NPTX2, NPY, NPY5R, NQO1, NR4A1, NRG3, NRIP1, NRROS, NRTN, NSA2, NSG2, NSL1, NT5C2, NTF3, NTM, NTN4, NUDT15, NUDT16L2P, NUDT9, NUFIP2, NUP155, NUP210, NUP42,
NUP62CL, NUPR1, NXF4, NXNL2, OAS1, OAS3, OASL, OBI1, OCLN, OCSTAMP, ODAD2, ODAD3, OGT, OLIG3, OPRK1, OR10G2, OR10G3, OR10V1, OR13H1, OR1F2P, OR2AE1, OR51B4, ORC1, OS9, OTOP2,
OXCT1, OXGR1, OXSM, P2RX2, P2RX5, P2RX5-TAX1BP3, P3H2, P4HB, PACSIN3, PAFAH1B2, PAK5, PALD1, PALM2AKAP2, PALM3, PAPLN, PAPOLA, PAPSS1, PAX1, PBDC1, PBX3, PCA3, PCCA, PCDH17, PCDH7, PCDH9,
PCDHAC1, PCDHB1, PCGF5, PCOLCE2, PCSK1, PCTP, PCYOX1L, PDE12, PDE1B, PDE1C, PDE4B, PDGFD, PDRG1, PDZRN3, PEAK3, PENK, PERP, PEX11A, PEX3, PEX5, PEX5L, PF4, PFKFB2, PGAM2, PGAP3,
PGK1, PGM2, PGM3, PGP, PHACTR3, PHAF1, PHOSPHO2, PHOSPHO2-KLHL23, PHYHIPL, PICALM, PILRA, PIP5K1B, PITPNM3, PKD2L2, PKHD1L1, PKIB, PLAAT1, PLAAT2, PLBD1, PLCD1, PLCD4, PLCG2, PLCXD1, PLEKHH2, PLEKHM3,
PLK5, PLPP6, PLPPR4, PLPPR5, PM20D1, PNMA8A, PNP, PNPO, POC5, PODXL, POFUT3, POLD4, POLE2, POLR1D, POLR1H, POLR2F, POLR2I, POM121L2, POMGNT2, PON1, PON2, POP4, POPDC1-AS1, POPDC3, POU3F1,
POU3F4, PPA2, PPBP, PPEF2, PPIH, PPIL3, PPIL6, PPM1N, PPP1R14D, PPP1R1C, PPP1R42, PPP3CB, PPT1, PPY, PPY2P, PRCP, PRDM14, PRDM16-DT, PRDX2, PREPL, PREX2, PRG2, PRICKLE1, PRIM2, PRKAB1,
PRKCG, PRKCH, PRKCQ, PRKCZ, PRMT6, PRND, PROM1, PROP1, PRORP, PRPF38A, PRR11, PRR29, PRR35, PRRG3, PRSS8, PSKH2, PSMA3-AS1, PSMA4, PSMD6, PSTPIP2, PTCHD4, PTENP1, PTGDR2, PTGER3, PTH2R,
PTPN3, PTPRN2, PTPRR, PTPRZ1, PTX3, PXMP4, PXYLP1, PZP2P, QPCT, R3HCC1L, R3HDML, RAB11A, RAB11FIP4, RAB29, RAB33A, RAB3C, RAB6C, RAB6D, RAB9B, RAD50, RAD51AP2, RAD54B, RAG1, RAMAC, RAMP2,
RARA, RARS1, RASA4CP, RASAL3, RASGRP1, RASL10B, RBBP5, RBBP6, RBIS, RBM14, RBM14-RBM4, RBM19, RBM45, RBP4, RCBTB1, RCCD1, RCHY1, RDH8, RECQL, RELB, RELN, REM1, RERG, REX1BD, RFPL2,
RFPL3S, RFX6, RFXAP, RGMA, RGS2, RGS22, RHEX, RHOJ, RIBC2, RIMS1, RIMS2, RIPOR2, RIPPLY3, RLIG1, RLN3, RMDN2, RND2, RNF121, RNF126P1, RNF13, RNF139, RNF144A, RNF149, RNF180, RNF215,
RNF222, RNF25, RNF43, RNU4ATAC, ROBO2, ROCK1P1, ROPN1L, ROS1, RPA2, RPL22L1, RPL24, RPL31, RPL34, RPL35A, RPL41, RPL5, RPL6, RPL7, RPL9, RPLP0, RPS20, RPS27, RPS3A, RPS4Y1, RPS6,
RPS6KA2, RPS6KL1, RPS7, RPS7P5, RRM1, RSAD2, RSL24D1, RSPH3, RSPO4, RTKN, RTN4RL2, RTTN, RUMY2, RUNDC3B, RXYLT1, RYR3, S100A16, S100A5, S100B, SAA2, SAA2-SAA4, SAAL1, SACK1B, SAMD12-AS1, SAMD14,
SAR1B, SASH3, SCAND3, SCARF2, SCFD1, SCGB1A1, SCGB1C1, SCGB3A1, SCGB3A2, SCGN, SCIN, SCN3B, SCNN1B, SCRT1, SCTR, SCUBE1, SDC4P, SDCBP, SDHAF4, SDHAP3, SDK2, SEC14L4, SEC31B, SEC61G, SELENBP1,
SELL, SEM1, SEMA3E, SEMA6D, SEPSECS, SEPTIN12, SERHL, SERHL2, SERINC1, SERPINB9, SERPINI1, SERTM1, SESN3, SETMAR, SF3A1, SF3A3, SFRP2, SFRP5, SFT2D3, SFXN5, SGIP1, SGK1, SGMS2, SGPP2, SGSM1,
SH2D3C, SH3GL3, SH3TC1, SHC2, SHCBP1L, SHFL, SHISA2, SHISAL2A, SHROOM2, SHTN1, SIGIRR, SIGLEC7, SINHCAF, SIRPB2, SKA2, SLC10A1, SLC11A1, SLC12A1, SLC12A7, SLC16A14, SLC16A9, SLC18A2, SLC19A2, SLC19A3, SLC1A4,
SLC22A16, SLC24A3, SLC25A26, SLC25A27, SLC25A3, SLC25A4, SLC25A48, SLC25A53, SLC25A6, SLC2A11, SLC2A12, SLC2A14, SLC2A2, SLC2A5, SLC35F1, SLC35F4, SLC36A4, SLC38A4, SLC43A1, SLC47A1, SLC51A, SLC5A7, SLC66A1, SLC6A1, SLC6A11,
SLC6A13, SLC6A3, SLC8B1, SLC9C2, SLFN12, SLFN13, SLIRP, SLITRK6, SMAD9, SMG7-AS1, SMO, SMYD1, SMYD5, SNAP25, SNAPC3, SNHG11, SNORA16A, SNORA26, SNORA84, SNORD2, SNORD59A, SNRPB2, SNX10, SNX12, SNX16,
SNX19, SNX22, SOAT1, SORCS2, SORCS3, SORD, SORL1, SOSTDC1, SOWAHA, SOX2, SOX4, SP110, SP9, SPAG17, SPATA2L, SPATA3, SPATA31H1, SPATA6L, SPEF2, SPHKAP, SPINT2, SPON1, SPP1, SPRNP1, SPRY1,
SPRY3, SPTBN4, SPTSSB, SRD5A2, SRPRB, SRSF12, SRSF5, SRSF7, SSBP1, SSPOP, SSTR1, SSTR3, ST18, ST6GALNAC1, STAR, STARD13, STAT5A, STEAP4, STK26, STK32B, STK33, STK36, STMN3, STOML2, STOX2,
STX11, STX3, STXBP6, STYK1, STYXL1, SUGT1, SULF1, SULF2, SULT1A1, SULT1A2, SUMO1, SUPT7L, SUSD1, SUSD5, SV2A, SVIL, SVOP, SYBU, SYCE1, SYCP1, SYN2, SYN3, SYNDIG1, SYNE1, SYNJ2BP,
SYNJ2BP-COX16, SYNPO2, SYT13, TAAR5, TACO1, TAMALIN, TAT, TATDN3, TBC1D1, TBCCD1, TBCK, TBKBP1, TBL1X, TBL1Y, TBPL2, TBX3, TCAM1P, TCEAL2, TCHH, TDP1, TDRD5, TEKT2, TEKT3, TEKT4, TEP1,
TEX19, TEX9, TFAM, TFAP2C, TGDS, TGFB2, TGM5, THAP1, THAP6, THAP9, THBS4, THEM4, THPO, THRB, THSD1P1, TIAM1, TICRR, TLE2, TLR2, TLR4, TLR9, TM4SF1, TM4SF5, TM6SF2, TMC2,
TMC3, TMC7, TMC8, TMCO6, TMEFF2, TMEM106C, TMEM126B, TMEM132C, TMEM132E, TMEM145, TMEM14A, TMEM150C, TMEM151A, TMEM161B, TMEM163, TMEM167B, TMEM176B, TMEM179, TMEM196, TMEM255A, TMEM260, TMEM38A, TMEM39A, TMEM45B, TMEM69,
TMEM74, TMPRSS3, TMPRSS9, TMSB4Y, TMT1B, TNFRSF19, TNFRSF8, TNFSF12, TNFSF12-TNFSF13, TNFSF13B, TNFSF4, TNNT1, TNS1, TOR3A, TOX, TPH2, TPK1, TPRKB, TPTEP1, TRA2B, TRAF3IP3, TRAF5, TRAPPC14, TRARG1, TREM1,
TRHDE, TRIM47, TRIM55, TRIM6-TRIM34, TRIM67, TRIOBP, TRMT10C, TRNP1, TRO, TRPA1, TRPM3, TRUB2, TSEN2, TSGA10, TSHR, TSHZ1, TSHZ2, TSLP, TSNARE1, TSPYL2, TTC14, TTC23L, TTC27, TTC31, TTC41P,
TTC8, TTLL11, TTPA, TTTY14, TUB, TUBA4B, TUBB4A, TUT1, TYK2, TYMP, TYW2, U2SURP, UBALD2, UBE2D4, UBE2L3, UBE2T, UBE4A, UBLCP1, UCP1, UFM1, UGT1A6, UGT3A2, ULK3, UNC119B, UNC45B,
UPK1B, UPK3A, UQCR10, UQCRC2, URGCP, UROD, USO1, USP1, USP30, USP31, USP43, USP44, USPL1, UTP3, UTS2B, VAC14, VAMP5, VCAN, VIRMA, VMO1, VPS35L, VPS37B, VPS45, VPS51, VSIG10L,
VTI1A, VTRNA1-3, VWA1, VWA3A, WASHC4, WBP1, WDFY2, WDPCP, WDR11, WDR17, WDR36, WDR41, WDR48, WDR73, WDR77, WFDC10A, WFDC9, WNK2, WNT11, WSCD1, WWTR1, XAGE3, XK, YAE1, YARS2,
YBX3P1, YIF1A, ZBED3, ZBTB16, ZBTB5, ZBTB8A, ZCCHC17, ZCCHC2, ZCCHC9, ZDHHC11, ZDHHC21, ZDHHC6, ZFP3, ZFP37, ZFP69B, ZFYVE28, ZKSCAN2, ZKSCAN7, ZKSCAN8, ZMAT4, ZNF132, ZNF146, ZNF17, ZNF19, ZNF197,
ZNF232, ZNF263, ZNF284, ZNF287, ZNF300, ZNF33B, ZNF365, ZNF385B, ZNF385D, ZNF391, ZNF396, ZNF408, ZNF484, ZNF490, ZNF502, ZNF518A, ZNF527, ZNF568, ZNF569, ZNF574, ZNF599, ZNF606, ZNF621, ZNF630, ZNF641,
ZNF660, ZNF684, ZNF697, ZNF77, ZNF770, ZNF776, ZNF793, ZNF804B, ZNF815P, ZNF823, ZNF829, ZNF830, ZNF843, ZNF853, ZNHIT6, ZSCAN10, ZSCAN12, ZSCAN12P1, ZSCAN2, ZSCAN21, ZSCAN22, ZSCAN23, ZSCAN25
